lactose binding
Sus scrofa, Gene Ontology annotations

Binding to lactose, a disaccharide of glucose and galactose, the carbohydrate of milk.

Identifier: GO:0030395
Parent terms: is a disaccharide binding
Aspect: molecular function
Evidence codes: IBA biological aspect of ancestor

Genes annotated directly (1):
- LGALS1 (galectin 1): enables, IBA
